# hydrolase activity, acting on glycosyl bonds

Organism: Drosophila melanogaster
Source: Gene Ontology annotations
Aspect: molecular function
Evidence codes: IEA electronic annotation

Catalysis of the hydrolysis of any glycosyl bond.

Genes annotated directly: enables, IEA (5):
LysB, CG8492, CG14015, CG30062, CG7798

Further genes annotated to more specific terms (93):
CG6421, Mal-B1, Edem1, Treh, CG7997, alpha-Man-Ic, ENGase, LManIV, LManII, LysE, alpha-Man-IIb, CG7985, LysP, Parg, alpha-Man-Ia, LManVI, Cht11, CG12177, alpha-Man-Ib, Naglu, Mal-A3, CG14823, LManIII, RpS3, AGBE,
Cht8, CG11158, CG9752, Amy-d, Edem2, CD98hc, CG16965, Amy-p, Nthl1, CG6429, CG6426, Mal-A8, Amyrel, Cht6, CG16799, LManI, CG3568, Targ2, Mal-A4, Gba1a, Gba1b, CG33090, Oga, Idua, Targ1,
Fuca, Cht2, Mal-A5, Gal, CG9701, CG33080, CG2909, CG6435, CG9485, GCS1, CG5418, LManV, Cht5, alpha-Man-IIa, Cht9, Mal-A6, LysS, Tdg, Hexo1, LysX, Mal-B2, LysD, Ect3, tobi, beta-Man,
Mal-A1, Cht4, Targ3, Ogg1, fdl, GCS2alpha, Smug, Mal-A7, betaGlu, CG11159, Cht10, Sarm, CG16756, Hexo2, CG15117, CG5731, Mal-A2, Cht7

Identifier: GO:0016798
Synonyms: glycosidase activity
Parent terms: is a hydrolase activity
Child terms with annotated genes: hydrolase activity, hydrolyzing O-glycosyl compounds (83); hydrolase activity, hydrolyzing N-glycosyl compounds (16)
